retina (part 3 of 9)
Mus musculus, Alliance of Genome Resources curated wild-type expression

Identifier: EMAPA:17168
Parent terms: part of eye; part of eye posterior segment
Child terms with annotated genes: embryonic fissure (4); intraretinal space (3); optic disc (16); neural retina (2455); retina epithelium (667); retina limiting lamina (6); retina blood vessel (20)
Aspect: anatomical structure
Further genes annotated only to more specific terms: 1128

Genes expressed here, continued:
- Cdkn2a: (TS23, RNA in situ) PMID:16602821; (TS28, RNA in situ) PMID:16602821
- Atp6v1c1: (TS22, RNA in situ) PMID:14681479
- Cmas (cytidine monophospho-N-acetylneuraminic acid synthetase): (TS22, RNA in situ) PMID:14681479
- Homer1: (TS22, immunohistochemistry) PMID:32070057; (TS22, RNA in situ) PMID:32070057; 3 more
- Vps26b: (TS21, RNA in situ) PMID:15618518
- Bptf: (TS23, RNA in situ) PMID:16602821; (TS28, RNA in situ) PMID:16602821
- Rarg: (TS26, RT-PCR) PMID:21779340
- Gad1: (TS20, RNA in situ) PMID:10931484; (TS28, western) PMID:17969168
- Ulk1 (unc-51 like kinase 1): (TS23, RNA in situ) PMID:16602821; (TS28, RNA in situ) PMID:16602821
- Sall2: (TS28, RNA in situ) PMID:15226823; (TS28, RNA in situ) PMID:16602821; 1 more
- Podxl: (TS28, RT-PCR) PMID:23341629; (TS28, immunohistochemistry) PMID:25336741; 1 more
- Taf1: (TS27, RNA in situ) PMID:15618518
- Cadps: (TS23, RNA in situ) PMID:16602821; (TS28, RNA in situ) PMID:16602821
- Tnfrsf1a: (TS28, RT-PCR) PMID:23341629
- Rbmxl2: (TS21, RNA in situ) PMID:16033648; (TS27, RNA in situ) PMID:16033648
- Tada1: (TS28, RT-PCR) PMID:23341629
- Vldlr: (TS22, RNA in situ) PMID:14681479
- Cda: (TS22, RNA in situ) PMID:14681479
- Fscn1: (TS28, RT-PCR) PMID:19343791
- Nsf: (TS23, RNA in situ) PMID:16602821; (TS28, RNA in situ) PMID:16602821
- Cx3cr1: (TS21, RT-PCR) PMID:30333037
- Mir320: (TS27, RT-PCR) PMID:17597072; (TS28, RT-PCR) PMID:17597072; 2 more
- Rbmx: (TS27, RNA in situ) PMID:16033648; (TS21, RNA in situ) PMID:16033648
- Antxr2: (TS28, RT-PCR) PMID:23341629; (TS28, RT-PCR) PMID:15163632
- Laptm5: (TS28, RT-PCR) PMID:23341629
- S1pr2: (TS28, RNA in situ) PMID:16602821
- Gmpr: (TS22, RNA in situ) PMID:14681479
- Foxo4: (TS28, RNA in situ) PMID:16602821; (TS27, RNA in situ) PMID:15618518
- Esyt2: (TS24, RT-PCR) PMID:31609468; (TS28, RT-PCR) PMID:31609468; 1 more
- Celf1: (TS21, RNA in situ) PMID:16033648; (TS27, RNA in situ) PMID:16033648
- Rit2: (TS28, western) PMID:23805044; (TS28, immunohistochemistry) PMID:23805044
- Cdr2 (cerebellar degeneration-related 2): (TS28, RNA in situ) PMID:16602821; (TS23, RNA in situ) PMID:16602821; 1 more
- 1810015C11Rik: (TS28, RNA in situ) PMID:16602821; (TS23, RNA in situ) PMID:16602821
- Erdr1x: (TS28, RNA in situ) PMID:16602821; (TS23, RNA in situ) PMID:16602821
- Cacng4: (TS22, RNA in situ) PMID:15226823; (TS27, RNA in situ) PMID:15226823; 1 more
- Or52e19b: (TS20, immunohistochemistry) PMID:26116001
- Mir92-1: (TS26, RT-PCR) PMID:17597072; (TS22, RT-PCR) PMID:17597072; 2 more
- Ulk2: (TS22, RNA in situ) PMID:14681479
- Pde6c: (TS28, RT-PCR) PMID:16868010; (TS28, RT-PCR) PMID:25776555; 1 more
- Ccnd3: (TS27, western) PMID:17699765; (TS28, RNA in situ) PMID:15226823; 3 more
- Papola: (TS22, RNA in situ) PMID:14681479
- Rtn4: (TS21, RNA in situ) PMID:15618518
- Tle1: (TS28, RT-PCR) PMID:21779340; (TS22, RNA in situ) PMID:14681479
- Camk2a: (TS28, RNA in situ) PMID:16602821
- Pde2a: (TS28, immunohistochemistry) PMID:19506089
- Atp5if1: (TS28, RNA in situ) PMID:16602821; (TS23, RNA in situ) PMID:16602821
- Cdh6: (TS22, RNA in situ) PMID:14681479; (TS28, RNA in situ) PMID:25126785; 1 more
- Slc1a2: (TS28, RT-PCR) PMID:8601800; (TS22, RT-PCR) PMID:14973295
- Pde7a: (TS22, RNA in situ) PMID:14681479
- Rbp4: (TS23, RNA in situ) PMID:16602821
- Pwwp3a: (TS23, RNA in situ) PMID:21267068
- Mirlet7d: (TS19, RNA in situ) PMID:31653921; (TS21, RNA in situ) PMID:31653921
- L1cam: (TS22, immunohistochemistry) PMID:8875322; (TS20, immunohistochemistry) PMID:8875322; 6 more
- Tnfaip2: (TS28, RT-PCR) PMID:23341629
- Ube2k (ubiquitin-conjugating enzyme E2K): (TS22, RNA in situ) PMID:14681479
- Tmem109: (TS28, RNA in situ) PMID:16602821; (TS23, RNA in situ) PMID:16602821
- Tmem86a: (TS28, RT-PCR) PMID:23341629
- Cdo1: (TS22, RNA in situ) PMID:14681479; (TS22, RNA in situ) PMID:26119969
- Klhl29: (TS28, RT-PCR) PMID:23341629
- Gas5: (TS22, RNA in situ) PMID:14681479; (TS28, RT-PCR) PMID:15163632
- Ndufa13 (NADH:ubiquinone oxidoreductase subunit A13): (TS28, RNA in situ) PMID:16602821
- Tmsb10: (TS24, RNA in situ) PMID:11180952
- Parp2: (TS28, RNA in situ) PMID:16602821; (TS23, RNA in situ) PMID:16602821
- Egr1 (early growth response 1): (TS23, RNA in situ) PMID:16602821; (TS28, RT-PCR) PMID:19633360; 1 more
- Ap4e1: (TS27, RT-PCR) PMID:31609468; (TS24, RT-PCR) PMID:31609468; 1 more
- Ctnna2: (TS22, RNA in situ) PMID:14681479
- Fzd4: (TS24, RNA in situ) PMID:15226823; (TS22, RNA in situ) PMID:14681479
- Mecom: (TS22, RNA in situ) PMID:14681479
- Xbp1: (TS21, RNA in situ) PMID:15618518
- Hspb7: (TS22, RNA in situ) PMID:14681479
- Urod: (TS22, RNA in situ) PMID:14681479
- Nek7: (TS22, RNA in situ) PMID:14681479
- U2af1: (TS27, RNA in situ) PMID:16033648; (TS21, RNA in situ) PMID:16033648
- Six3os1: (TS24, RNA in situ) PMID:21936910; (TS28, northern) PMID:17084678; 2 more
- Rhoj: (TS23, RNA in situ) PMID:16602821; (TS28, RNA in situ) PMID:16602821; 1 more
- Lsm4: (TS27, RNA in situ) PMID:16033648; (TS21, RNA in situ) PMID:16033648
- Nckap1: (TS28, RNA in situ) PMID:16602821; (TS23, RNA in situ) PMID:16602821
- Ebag9: (TS28, RNA in situ) PMID:16602821; (TS28, immunohistochemistry) PMID:29361558; 1 more
- Sod2: (TS22, RNA in situ) PMID:14681479
- Foxj2: (TS22, RNA in situ) PMID:14681479; (TS28, RNA in situ) PMID:16602821; 1 more
- Patz1: (TS22, RNA in situ) PMID:14681479; (TS20, RNA in situ) PMID:22886576
- Col20a1: (TS28, RNA in situ) PMID:16602821
- Grm5: (TS28, RNA in situ) PMID:16602821
- Hnrnpdl: (TS27, RNA in situ) PMID:16033648; (TS23, RNA in situ) PMID:16602821; 3 more
- Eif3a: (TS28, RNA in situ) PMID:16602821; (TS23, RNA in situ) PMID:16602821
- Ntsr1: (TS23, RNA in situ) PMID:16602821; (TS28, RNA in situ) PMID:16602821
- Gpam: (TS22, RNA in situ) PMID:14681479
- Dohh: (TS20, RNA in situ) PMID:15226823
- Erdr1y: (TS28, RNA in situ) PMID:16602821; (TS23, RNA in situ) PMID:16602821
- Acsl1: (TS22, RNA in situ) PMID:14681479
- Chst14: (TS24, RNA in situ) PMID:15226823
- Gas2: (TS28, RT-PCR) PMID:15163632
- Cdkn1a: (TS23, RNA in situ) PMID:16602821; (TS22, RNA in situ) PMID:14681479; 3 more
- Map4k3: (TS22, RNA in situ) PMID:14681479
- Vtn (vitronectin): (TS26, RNA in situ) PMID:15226823; (TS27, RNA in situ) PMID:15226823
- Taok2: (TS22, RNA in situ) PMID:15226823
- Trim24: (TS27, RNA in situ) PMID:15226823; (TS26, RNA in situ) PMID:15226823; 2 more
- Kcnj15: (TS22, RNA in situ) PMID:14681479
- Zfp788: (TS22, RNA in situ) PMID:14681479
- Rbpj: (TS21, immunohistochemistry) PMID:29977079; (TS19, immunohistochemistry) PMID:29977079; 1 more
- B3galt2: (TS22, RNA in situ) PMID:14681479
- Fxyd1: (TS28, RT-PCR) PMID:23341629
- Kcnv2: (TS26, RNA in situ) PMID:15226823
- Zfp750: (TS23, RNA in situ) PMID:21267068
- Brpf1: (TS27, knock-in reporter) PMID:24646517; (TS21, knock-in reporter) PMID:24646517; 1 more
- Slc38a3: (TS28, RNA in situ) PMID:15226823
- Gphn: (TS28, RNA in situ) PMID:16602821; (TS23, RNA in situ) PMID:16602821
- Morf4l2: (TS28, RT-PCR) PMID:23341629
- Vdac2: (TS22, RNA in situ) PMID:14681479
- Prepl: (TS23, RNA in situ) PMID:21267068
- Irx2 (Iroquois homeobox 2): (TS22, RNA in situ) PMID:14681479; (TS22, RT-PCR) PMID:14973295
- Arhgef25: (TS28, western) PMID:21663592
- Tac2: (TS28, RNA in situ) PMID:16602821
- Cd44: (TS28, RT-PCR) PMID:23341629
- Plxnb1: (TS22, RNA in situ) PMID:15661641; (TS22, RNA in situ) PMID:14681479
- Gnat1: (TS28, western) PMID:20592197; (TS28, western) PMID:19805139; 6 more
- Atxn7: (TS23, immunohistochemistry) PMID:12039035; (TS19, immunohistochemistry) PMID:12039035; 2 more
- Cd274: (TS28, RT-PCR) PMID:19420345; (TS27, RT-PCR) PMID:19420345
- Ptgs1: (TS22, RNA in situ) PMID:14681479
- Cited2: (TS27, RNA in situ) PMID:15618518; (TS22, RNA in situ) PMID:14681479; 1 more
- Gcat: (TS22, RNA in situ) PMID:14681479
- Calb1: (TS28, immunohistochemistry) PMID:23805044; (TS28, immunohistochemistry) PMID:22222602; 3 more
- Hnrnpab (heterogeneous nuclear ribonucleoprotein A/B): (TS23, RNA in situ) PMID:16602821; (TS27, RNA in situ) PMID:16033648; 2 more
- Scrn1: (TS28, RNA in situ) PMID:16602821; (TS23, RNA in situ) PMID:16602821
- Rtca: (TS28, western) PMID:25961792
- Mis18a: (TS22, RNA in situ) PMID:14681479
- Ihh: (TS28, western) PMID:9053312; (TS27, western) PMID:9053312; 1 more
- Rcor2: (TS28, RNA in situ) PMID:16602821; (TS23, RNA in situ) PMID:16602821
- Nudt9: (TS28, RNA in situ) PMID:16602821
- Ak4 (adenylate kinase 4): (TS22, RNA in situ) PMID:14681479; (TS23, RNA in situ) PMID:16602821; 1 more
- Fzd8: (TS24, RNA in situ) PMID:33188033
- Tmub2 (transmembrane and ubiquitin-like domain containing 2): (TS26, RNA in situ) PMID:15226823; (TS28, RNA in situ) PMID:15226823; 1 more
- Pla2g4e: (TS22, RNA in situ) PMID:14681479
- Dclk1: (TS23, RNA in situ) PMID:16602821; (TS28, RNA in situ) PMID:16602821; 1 more
- Vezt: (TS23, RNA in situ) PMID:21267068
- Zfp322a: (TS23, RNA in situ) PMID:16602821; (TS28, RNA in situ) PMID:16602821
- Mxra7: (TS23, RNA in situ) PMID:21267068
- Aco1: (TS22, RNA in situ) PMID:14681479
- Clrn1: (TS28, western) PMID:19539019; (TS28, immunohistochemistry) PMID:19539019
- Cds1: (TS28, RT-PCR) PMID:23341629
- Lgi3: (TS28, RNA in situ) PMID:15226823
- Cab39l: (TS28, RNA in situ) PMID:16602821; (TS23, RNA in situ) PMID:16602821
- Reep6: (TS28, RT-PCR) PMID:23341629; (TS28, RT-PCR) PMID:15163632
- Gna12 (guanine nucleotide binding protein, alpha 12): (TS28, RNA in situ) PMID:16602821; (TS23, RNA in situ) PMID:16602821
- Sult2b1: (TS22, RNA in situ) PMID:14681479
- Htr1b: (TS23, RNA in situ) PMID:16602821; (TS28, RNA in situ) PMID:16602821
- Pax6os1: (TS28, RT-PCR) PMID:15703187
- Hmgn2: (TS27, immunohistochemistry) PMID:18502697; (TS28, RT-PCR) PMID:18502697; 1 more
- Serinc5: (TS20, RNA in situ) PMID:15226823; (TS22, RNA in situ) PMID:15226823
- Ppa1: (TS22, RNA in situ) PMID:14681479
- Clybl: (TS22, RNA in situ) PMID:14681479
- Sgpl1: (TS23, immunohistochemistry) PMID:23041657
- Rac1: (TS28, western) PMID:17653061; (TS28, RT-PCR) PMID:17653061; 2 more
- Rbm43 (RNA binding motif protein 43): (TS21, RNA in situ) PMID:16033648; (TS27, RNA in situ) PMID:16033648
- Zeb2: (TS22, RNA in situ) PMID:14681479; (TS22, RNA in situ) PMID:16957952
- Zfp503: (TS17, RNA in situ) PMID:19171890; (TS22, RNA in situ) PMID:14681479
- Col9a2: (TS28, RNA in situ) PMID:16602821; (TS23, RNA in situ) PMID:16602821
- Comt: (TS23, RNA in situ) PMID:16602821; (TS28, RNA in situ) PMID:16602821
- Tle4: (TS28, RT-PCR) PMID:21779340; (TS24, RNA in situ) PMID:8892234
- Csnk1g1: (TS23, RNA in situ) PMID:16602821; (TS28, RNA in situ) PMID:16602821
- Araf: (TS22, RNA in situ) PMID:15226823; (TS28, RNA in situ) PMID:15226823; 1 more
- Ppp1r9b (protein phosphatase 1, regulatory subunit 9B): (TS28, RNA in situ) PMID:16602821; (TS23, RNA in situ) PMID:16602821
- Gpank1: (TS21, RNA in situ) PMID:16033648; (TS27, RNA in situ) PMID:16033648
- Sparcl1: (TS23, RNA in situ) PMID:16602821; (TS28, RNA in situ) PMID:16602821
- Trp53rkb (transformation related protein 53 regulating kinase B): (TS28, RNA in situ) PMID:15226823; (TS27, RNA in situ) PMID:15226823; 1 more
- Slc27a4: (TS22, RNA in situ) PMID:14681479; (TS28, RT-PCR) PMID:23341629
- E2f6: (TS22, RNA in situ) PMID:14681479
- Mmp24 (matrix metallopeptidase 24): (TS23, RNA in situ) PMID:21267068
- P3h4: (TS22, RNA in situ) PMID:14681479
- Ezh2: (TS23, western) PMID:26280220; (TS21, western) PMID:26280220; 10 more
- Tnfaip3: (TS28, RT-PCR) PMID:15163632
- Acaa1a: (TS22, RNA in situ) PMID:14681479
- Fgf1: (TS23, RNA in situ) PMID:16602821; (TS22, RNA in situ) PMID:14681479; 1 more
- Mast2: (TS28, RNA in situ) PMID:16602821; (TS23, RNA in situ) PMID:16602821
- Actc1: (TS23, RNA in situ) PMID:16602821; (TS28, RNA in situ) PMID:16602821; 1 more
- Csn3: (TS28, RNA in situ) PMID:16602821
- Impg2: (TS28, northern) PMID:12589770; (TS28, RT-PCR) PMID:12589770; 1 more
- Pofut2: (TS19, RNA in situ) PMID:27687499; (TS22, RNA in situ) PMID:14681479; 2 more
- Actl6a (actin-like 6A): (TS23, RNA in situ) PMID:16602821; (TS28, RNA in situ) PMID:16602821
- Tcf7: (TS24, RNA in situ) PMID:15226823; (TS22, RNA in situ) PMID:14681479
- Snrpg: (TS21, RNA in situ) PMID:16033648; (TS27, RNA in situ) PMID:16033648
- Foxn3: (TS27, RNA in situ) PMID:15618518
- Mthfd1l: (TS22, RNA in situ) PMID:14681479
- Lrrc8c (leucine rich repeat containing 8 family, member C): (TS28, RT-PCR) PMID:23341629
- Rraga: (TS28, RNA in situ) PMID:15226823
- Src: (TS28, RNA in situ) PMID:15226823
- Celsr3: (TS28, RNA in situ) PMID:16602821; (TS20, RNA in situ) PMID:16487141; 3 more
- Ahi1: (TS28, western) PMID:20592197
- Eri3: (TS28, RT-PCR) PMID:23341629
- Adora2b: (TS28, RNA in situ) PMID:16602821; (TS23, RNA in situ) PMID:16602821
- Rubcn: (TS28, RNA in situ) PMID:16602821; (TS23, RNA in situ) PMID:16602821
- Trpm1: (TS26, RT-PCR) PMID:19933188; (TS28, RT-PCR) PMID:19933188; 1 more
- Cd5l: (TS28, RNA in situ) PMID:16602821
- Syp (synaptophysin): (TS23, RNA in situ) PMID:16602821; (TS28, RNA in situ) PMID:16602821
- Fyn: (TS22, RNA in situ) PMID:14681479; (TS22, immunohistochemistry); 1 more
- Adcy9: (TS22, RNA in situ) PMID:14681479
- Pitpnm1 (phosphatidylinositol transfer protein, membrane-associated 1): (TS23, RNA in situ) PMID:21267068; (TS23, RNA in situ) PMID:16602821; 1 more
- Hs6st1: (TS22, RNA in situ) PMID:14681479; (TS23, RNA in situ) PMID:21267068
- Cnot9: (TS20, RNA in situ) PMID:15226823
- Ppargc1a: (TS27, RNA in situ) PMID:16033648; (TS21, RNA in situ) PMID:16033648
- Mir181c: (TS26, RT-PCR) PMID:17597072; (TS28, RT-PCR) PMID:17597072; 2 more
- Gng2: (TS26, RT-PCR) PMID:21779340
- Eif4ebp1: (TS28, RNA in situ) PMID:16602821
- Cox6c: (TS22, RNA in situ) PMID:14681479
- Lap3: (TS22, RNA in situ) PMID:14681479
- Trpv5: (TS23, RNA in situ) PMID:16602821; (TS28, RNA in situ) PMID:16602821
- Atf6b: (TS21, RNA in situ) PMID:15618518; (TS27, RNA in situ) PMID:15618518
- Maf1: (TS24, RNA in situ) PMID:15226823; (TS28, RNA in situ) PMID:15226823
- Pcbp4: (TS21, RNA in situ) PMID:16033648
- Nav1: (TS28, RT-PCR) PMID:23341629
- Lpcat1: (TS28, western) PMID:20713727; (TS27, RT-PCR) PMID:20713727; 7 more
- Zscan22 (zinc finger and SCAN domain containing 22): (TS23, RNA in situ) PMID:16602821; (TS28, RNA in situ) PMID:16602821
- Hdgfl2: (TS28, RNA in situ) PMID:15226823
- Dgcr2: (TS28, RNA in situ) PMID:16602821; (TS23, RNA in situ) PMID:16602821
- Zfp516: (TS22, RNA in situ) PMID:14681479
- Prim1 (DNA primase, p49 subunit): (TS22, RNA in situ) PMID:14681479
- Nim1k: (TS26, RNA in situ) PMID:15226823; (TS27, RNA in situ) PMID:15226823
- Zwint: (TS23, RNA in situ) PMID:16602821; (TS28, RNA in situ) PMID:16602821
- Fth1: (TS28, RNA in situ) PMID:16602821; (TS23, RNA in situ) PMID:16602821
- Grsf1 (G-rich RNA sequence binding factor 1): (TS27, RNA in situ) PMID:16033648; (TS21, RNA in situ) PMID:16033648
- Ska2: (TS23, RNA in situ) PMID:21267068
- Gad2: (TS28, western) PMID:17969168; (TS22, RNA in situ) PMID:14681479; 3 more
- Tspan14 (tetraspanin 14): (TS23, RNA in situ) PMID:16602821; (TS28, RNA in situ) PMID:16602821
- Rp1 (retinitis pigmentosa 1 (human)): (TS28, RT-PCR) PMID:19805139
- Pfkl: (TS22, RNA in situ) PMID:14681479
- Gpr152: (TS28, RT-PCR) PMID:23341629
- Omp: (TS28, RNA in situ) PMID:16602821; (TS23, RNA in situ) PMID:16602821
- Celf4: (TS27, RT-PCR) PMID:23932931; (TS28, RT-PCR) PMID:23932931; 13 more
- Ppfibp1: (TS28, RNA in situ) PMID:16602821; (TS23, RNA in situ) PMID:16602821
- Hbb-bs: (TS28, RNA in situ) PMID:16602821; (TS23, RNA in situ) PMID:16602821
- Crybb2: (TS27, RNA in situ) PMID:18385073
- Chd2 (chromodomain helicase DNA binding protein 2): (TS22, RNA in situ) PMID:14681479
- Vax2os: (TS22, RT-PCR) PMID:22128341; (TS17, RNA in situ) PMID:22128341; 5 more
- Cpd: (TS22, RNA in situ) PMID:14681479
- Fgf9: (TS22, RNA in situ) PMID:14681479; (TS22, RNA in situ) PMID:16123981
- Ano10: (TS20, RNA in situ) PMID:19059364; (TS26, RNA in situ) PMID:19059364
- Coa5: (TS23, RNA in situ) PMID:21267068
- Fzd5: (TS28, RNA in situ) PMID:15226823; (TS22, RNA in situ) PMID:14681479
- Ndufs1: (TS22, RNA in situ) PMID:14681479
- Rexo1: (TS28, RNA in situ) PMID:16602821; (TS23, RNA in situ) PMID:16602821
- 4930507D05Rik (RIKEN cDNA 4930507D05 gene): (TS28, RNA in situ) PMID:16602821; (TS23, RNA in situ) PMID:16602821
- Adra2b: (TS28, RNA in situ) PMID:16602821
- Kif14: (TS28, RT-PCR) PMID:21862643; (TS21, RT-PCR) PMID:21862643; 3 more
- Itga3: (TS23, RNA in situ) PMID:16602821; (TS28, RNA in situ) PMID:16602821; 1 more
- Golga4: (TS22, RNA in situ) PMID:14681479
- Msx1: (TS20, RNA in situ) PMID:1682128; (TS21, RNA in situ) PMID:1682128; 5 more
- Mrpl49: (TS23, RNA in situ) PMID:16602821; (TS28, RNA in situ) PMID:16602821
- Arg1: (TS23, RNA in situ) PMID:16602821; (TS28, RNA in situ) PMID:16602821; 2 more
- Aff4: (TS22, RNA in situ) PMID:14681479
- Plcb4: (TS22, RNA in situ) PMID:14681479
- Ndfip2: (TS23, RNA in situ) PMID:16602821; (TS28, RNA in situ) PMID:16602821
- Optc: (TS23, RNA in situ) PMID:11527931
- Tars1: (TS22, RNA in situ) PMID:14681479
- Lhx9: (TS22, RNA in situ) PMID:17953485; (TS22, RNA in situ) PMID:14681479; 4 more
- Phf6: (TS23, RNA in situ) PMID:21267068
- Fbxo9: (TS28, RT-PCR) PMID:21779340
- Astn2: (TS28, RNA in situ) PMID:16602821
- Gria1: (TS26, RNA in situ) PMID:9051806; (TS22, RNA in situ) PMID:17953485; 3 more
- Zbed4 (zinc finger, BED type containing 4): (TS27, immunohistochemistry) PMID:21850176; (TS26, immunohistochemistry) PMID:21850176; 4 more
- Mirc35hg: (TS28, RT-PCR) PMID:23341629
- Vit: (TS21, RT-PCR) PMID:30333037
- Arfgap2: (TS28, RNA in situ) PMID:15226823
- Cebpg (CCAAT/enhancer binding protein gamma): (TS27, RNA in situ) PMID:15618518
- Atp6v0e2: (TS27, RNA in situ) PMID:15618518; (TS21, RNA in situ) PMID:15618518; 1 more
- Spns1: (TS27, RNA in situ) PMID:15226823; (TS28, RNA in situ) PMID:15226823
- Map3k14: (TS22, RNA in situ) PMID:14681479
- Brpf3: (TS22, knock-in reporter) PMID:26677226; (TS20, knock-in reporter) PMID:26677226; 1 more
- Slc25a44 (solute carrier family 25, member 44): (TS28, RNA in situ) PMID:15226823
- Vipr2: (TS27, RNA in situ) PMID:15226823; (TS28, RNA in situ) PMID:15226823
- Rbm27: (TS27, RNA in situ) PMID:16033648
- Sod1: (TS22, RNA in situ) PMID:14681479; (TS28, RNA in situ) PMID:16602821; 1 more
- Entpd4: (TS23, RNA in situ) PMID:16602821; (TS28, RNA in situ) PMID:16602821
- Flt3l: (TS23, RNA in situ) PMID:16602821; (TS28, RNA in situ) PMID:16602821
- Mir210: (TS26, RT-PCR) PMID:17597072; (TS27, RT-PCR) PMID:17597072; 2 more
- Rpl7l1: (TS27, RT-PCR) PMID:31609468; (TS28, RT-PCR) PMID:31609468; 1 more
- Casp8: (TS28, RNA in situ) PMID:16602821
- Zfhx3: (TS28, RNA in situ) PMID:16602821; (TS21, RNA in situ) PMID:15618518; 3 more
- Slc6a4: (TS24, RT-PCR) PMID:20676059; (TS24, RNA in situ) PMID:20676059; 3 more
- Erc2: (TS28, RNA in situ) PMID:16602821; (TS23, RNA in situ) PMID:21267068; 1 more
- Prc1: (TS22, RNA in situ) PMID:14681479
- Ackr4: (TS23, RNA in situ) PMID:16602821; (TS28, RNA in situ) PMID:16602821
- Mzt1: (TS28, RNA in situ) PMID:15226823; (TS26, RNA in situ) PMID:15226823; 1 more
- Slit2: (TS22, RNA in situ) PMID:10864955; (TS22, RNA in situ) PMID:14681479; 1 more
- Prdm1: (TS25, RNA in situ) PMID:16110338; (TS28, RT-PCR) PMID:15163632
- Hnrnpc: (TS27, RNA in situ) PMID:16033648; (TS21, RNA in situ) PMID:16033648
- Dpf2: (TS22, RNA in situ) PMID:14681479; (TS23, RNA in situ) PMID:16602821; 1 more
- Fam114a2 (family with sequence similarity 114, member A2): (TS22, RNA in situ) PMID:14681479
- Cds2 (CDP-diacylglycerol synthase 2): (TS28, RNA in situ) PMID:16602821
- Caln1: (TS28, RNA in situ) PMID:16602821
- Nras: (TS21, RNA in situ) PMID:15558479; (TS19, RNA in situ) PMID:15558479; 2 more
- Ackr5: (TS23, RNA in situ) PMID:16602821
- Foxd4: (TS21, RNA in situ) PMID:15618518; (TS27, RNA in situ) PMID:15618518
- Sox14: (TS27, RNA in situ) PMID:15618518
- Socs1: (TS21, RT-PCR) PMID:29361558; (TS27, RT-PCR) PMID:29361558; 2 more
- Foxg1: (TS21, RNA in situ) PMID:7815060; (TS23, knock-in reporter) PMID:19004857; 7 more
- Ilf3: (TS27, RNA in situ) PMID:15226823; (TS27, RNA in situ) PMID:16033648; 1 more
- Pals1: (TS27, immunohistochemistry) PMID:25636444; (TS24, immunohistochemistry) PMID:25636444; 6 more
- Mir103-1: (TS27, RNA in situ) PMID:33898453; (TS21, RNA in situ) PMID:33898453; 1 more
- Elavl2: (TS28, RNA in situ) PMID:16602821; (TS23, RNA in situ) PMID:16602821; 2 more
- Lancl1: (TS22, RNA in situ) PMID:14681479
- Crym: (TS22, RNA in situ) PMID:12702772; (TS28, RNA in situ) PMID:15226823; 1 more
- Sfswap: (TS23, RNA in situ) PMID:16602821; (TS28, RNA in situ) PMID:16602821
- Gramd4: (TS28, RNA in situ) PMID:15226823; (TS28, RT-PCR) PMID:23341629
- Chat (choline O-acetyltransferase): (TS28, immunohistochemistry) PMID:16815098; (TS28, immunohistochemistry) PMID:19662096; 5 more
- Clstn1: (TS28, RNA in situ) PMID:16602821; (TS23, RNA in situ) PMID:16602821
- Dusp11: (TS23, RNA in situ) PMID:16602821; (TS28, RNA in situ) PMID:16602821
- Suclg1: (TS22, RNA in situ) PMID:14681479
- Taldo1: (TS22, RNA in situ) PMID:14681479
- Myh8: (TS26, RT-PCR) PMID:25172430
- Gprin1: (TS21, RNA in situ) PMID:18729205; (TS23, RNA in situ) PMID:18729205
- Aip: (TS21, RNA in situ) PMID:15618518
- E2f5: (TS28, western) PMID:22714890; (TS28, RT-PCR) PMID:22714890
- Cacna1g (calcium channel, voltage-dependent, T type, alpha 1G subunit): (TS28, RNA in situ) PMID:16602821
- Vhl: (TS28, RT-PCR) PMID:23341629; (TS24, RNA in situ) PMID:8521303
- En2: (TS28, RT-PCR) PMID:15163632; (TS23, RNA in situ) PMID:16602821; 1 more
- Cables1: (TS28, RNA in situ) PMID:16602821; (TS23, RNA in situ) PMID:16602821
- Anxa5: (TS28, RNA in situ) PMID:16602821
- Dusp1: (TS22, RNA in situ) PMID:14681479; (TS23, RNA in situ) PMID:16602821; 1 more
- Aldh1a1: (TS20, immunohistochemistry) PMID:8393814; (TS20, immunohistochemistry) PMID:21167960; 12 more
- Zhx2: (TS28, western) PMID:30146259; (TS28, RT-PCR) PMID:30146259; 4 more
- Tia1: (TS21, RNA in situ) PMID:16033648; (TS27, RNA in situ) PMID:16033648; 1 more
- Khdrbs3: (TS21, RNA in situ) PMID:16033648; (TS27, RNA in situ) PMID:16033648
- Pcdhg: (TS22, RNA in situ) PMID:14681479
- E4f1 (E4F transcription factor 1): (TS22, RNA in situ) PMID:14681479
- Anapc11: (TS21, RNA in situ) PMID:15618518
- Rpl5: (TS27, RNA in situ) PMID:16033648; (TS21, RNA in situ) PMID:16033648
- Cbx5: (TS28, RNA in situ) PMID:16602821; (TS22, RNA in situ) PMID:14681479; 1 more
- Srrt: (TS28, western) PMID:30673303; (TS22, western) PMID:30673303
- Syt7: (TS22, RNA in situ) PMID:14681479
- Pdcd1lg2: (TS28, RT-PCR) PMID:19420345; (TS27, RT-PCR) PMID:19420345
- Cep295nl: (TS26, RNA in situ) PMID:16985004
- Skil: (TS26, RNA in situ) PMID:15226823; (TS20, RNA in situ) PMID:8834472; 5 more
- Tecr: (TS22, RNA in situ) PMID:14681479
- Ybx1 (Y box protein 1): (TS28, RNA in situ) PMID:15226823
- Gtf2ird1: (TS28, knock-in reporter) PMID:17239664; (TS27, immunohistochemistry) PMID:12971990; 2 more
- Cdkn1c: (TS23, RNA in situ) PMID:16602821; (TS20, RNA in situ) PMID:15888726; 3 more
- Rsph9 (radial spoke head 9 homolog (Chlamydomonas)): (TS28, RT-PCR) PMID:23341629
- Tfeb: (TS21, RNA in situ) PMID:15618518
- Ppp2r2a: (TS28, western) PMID:18432318; (TS28, RT-PCR) PMID:18432318
- Phactr4: (TS28, RNA in situ) PMID:16602821; (TS23, RNA in situ) PMID:16602821
- Rdh11: (TS28, RT-PCR) PMID:18326732; (TS28, western) PMID:18326732
- Adra2a: (TS23, RNA in situ) PMID:16602821; (TS28, RNA in situ) PMID:16602821
- Mylpf: (TS26, RT-PCR) PMID:25172430
- Rpgrip1 (retinitis pigmentosa GTPase regulator interacting protein 1): (TS26, RT-PCR) PMID:21779340
- Baz2b: (TS21, RNA in situ) PMID:15618518; (TS27, RNA in situ) PMID:15618518
- Prcd: (TS27, RT-PCR) PMID:31628458; (TS22, RT-PCR) PMID:31628458; 1 more
- Ctsb: (TS20, RNA in situ) PMID:21648018; (TS28, RNA in situ) PMID:21648018; 4 more
- Myo7a: (TS28, RNA in situ) PMID:16602821; (TS23, RNA in situ) PMID:16602821
- Cspg5 (chondroitin sulfate proteoglycan 5): (TS28, RNA in situ) PMID:16602821; (TS23, RNA in situ) PMID:16602821
- Galnt5: (TS28, RNA in situ) PMID:16602821
- Prune1: (TS28, RNA in situ) PMID:16602821; (TS23, RNA in situ) PMID:16602821
- Nectin3: (TS28, RNA in situ) PMID:16602821; (TS28, RT-PCR) PMID:23341629; 1 more
- Wiz: (TS28, RNA in situ) PMID:16602821; (TS23, RNA in situ) PMID:16602821
- Pla2g7: (TS22, RNA in situ) PMID:14681479
- Kdm1a: (TS21, RT-PCR) PMID:29977079
- Dazap1: (TS22, RNA in situ) PMID:14681479; (TS27, RNA in situ) PMID:16033648; 1 more
- Aurkb: (TS22, RNA in situ) PMID:14681479; (TS28, RNA in situ) PMID:15226823
- Neurod4: (TS21, RNA in situ) PMID:15618518; (TS22, RNA in situ) PMID:14681479; 5 more
- Mapkbp1: (TS28, RNA in situ) PMID:16602821; (TS23, RNA in situ) PMID:16602821; 1 more
- Gpx6: (TS22, RNA in situ) PMID:14681479
- Gldc: (TS23, RNA in situ) PMID:16602821; (TS28, RNA in situ) PMID:15226823; 2 more
- Snrpe: (TS21, RNA in situ) PMID:16033648; (TS27, RNA in situ) PMID:16033648; 1 more
- Tmem106c: (TS26, RNA in situ) PMID:15226823
- Per1: (TS28, RNA in situ) PMID:16602821; (TS23, RNA in situ) PMID:16602821; 1 more
- Ppp2r1b (protein phosphatase 2, regulatory subunit A, beta): (TS28, western) PMID:18432318; (TS28, RT-PCR) PMID:18432318
- Rab18: (TS23, RNA in situ) PMID:16602821; (TS28, RNA in situ) PMID:16602821
- Cdk13: (TS28, knock-in reporter) PMID:31440507
- Rbm14: (TS27, RNA in situ) PMID:16033648; (TS21, RNA in situ) PMID:16033648
- Mir183: (TS27, RT-PCR) PMID:17597072; (TS28, RT-PCR) PMID:23341629; 5 more
- Copb2: (TS28, RNA in situ) PMID:15226823
- Snx5: (TS28, RNA in situ) PMID:16602821
- Elmo1: (TS23, RNA in situ) PMID:16602821; (TS28, RNA in situ) PMID:16602821
- Tyms: (TS22, RNA in situ) PMID:14681479
- Pacsin3: (TS23, RNA in situ) PMID:16602821; (TS28, RNA in situ) PMID:16602821
- Bbx: (TS27, RNA in situ) PMID:15618518
- Clca1: (TS28, RT-PCR) PMID:16868010; (TS28, RT-PCR) PMID:15163632
- Mthfr: (TS23, RNA in situ) PMID:16602821; (TS22, RNA in situ) PMID:14681479
- Hspa5: (TS20, immunohistochemistry) PMID:16282978
- Kmt2d: (TS28, RNA in situ) PMID:31228576; (TS21, RNA in situ) PMID:31228576; 1 more
- Ush2a: (TS28, RT-PCR) PMID:16301217
- Farp1 (FERM, ARH/RhoGEF and pleckstrin domain protein 1): (TS28, RNA in situ) PMID:16602821; (TS23, RNA in situ) PMID:16602821
- Nefl: (TS28, immunohistochemistry) PMID:23293286; (TS22, RT-PCR) PMID:14973295; 2 more
- Lrp12: (TS23, RNA in situ) PMID:16602821; (TS28, RNA in situ) PMID:16602821
- B4galt6: (TS22, RNA in situ) PMID:14681479
- Ca8 (carbonic anhydrase 8): (TS28, RNA in situ) PMID:16602821
- Pclo: (TS23, RNA in situ) PMID:16602821; (TS28, RNA in situ) PMID:16602821
- Setd1b: (TS27, RNA in situ) PMID:16033648; (TS21, RNA in situ) PMID:16033648
- Slc45a4 (solute carrier family 45, member 4): (TS28, RNA in situ) PMID:16602821; (TS23, RNA in situ) PMID:16602821
- Sall1: (TS20, knock-in reporter) PMID:30929925; (TS22, knock-in reporter) PMID:30929925; 2 more
- Gdpd1: (TS23, RNA in situ) PMID:21267068
- Insm2: (TS28, RNA in situ) PMID:16602821; (TS23, RNA in situ) PMID:16602821
- Slc35a1: (TS28, RT-PCR) PMID:23341629
- Nfatc2: (TS28, RT-PCR) PMID:21779340
- Slc4a8: (TS22, RNA in situ) PMID:14681479
- Myh7: (TS26, RT-PCR) PMID:25172430
- Lmo1: (TS22, RNA in situ) PMID:14681479; (TS28, RT-PCR) PMID:15163632; 2 more
- Pdxk: (TS22, RNA in situ) PMID:14681479; (TS28, RNA in situ) PMID:15226823
- Pip5k1a: (TS22, RNA in situ) PMID:14681479
- Rnu6: (TS21, RNA in situ) PMID:33898453; (TS27, RNA in situ) PMID:33898453; 1 more
- Ltbp2: (TS28, immunohistochemistry) PMID:19361779
- Fes: (TS23, RNA in situ) PMID:16602821; (TS28, RNA in situ) PMID:16602821
- Robo3: (TS24, RNA in situ) PMID:17715346
- Hhex: (TS23, RNA in situ) PMID:16602821; (TS28, RNA in situ) PMID:16602821
- Sema4d: (TS23, RNA in situ) PMID:16602821; (TS28, RNA in situ) PMID:16602821
- Grk2: (TS28, RNA in situ) PMID:16602821
- Setdb1: (TS28, RNA in situ) PMID:16602821; (TS23, RNA in situ) PMID:16602821
- Mtss1: (TS28, RT-PCR) PMID:23341629
- Dmbt1: (TS28, RNA in situ) PMID:16602821
- Pias4: (TS24, RNA in situ) PMID:10854042
- Mir9-2: (TS26, RT-PCR) PMID:17597072; (TS27, RT-PCR) PMID:17597072; 2 more
- Eif2b1: (TS23, RNA in situ) PMID:16602821; (TS28, RNA in situ) PMID:16602821
- Ndufb11: (TS28, RNA in situ) PMID:16602821; (TS23, RNA in situ) PMID:16602821
- Fyco1: (TS23, RNA in situ) PMID:16602821; (TS28, RNA in situ) PMID:16602821
- Akap10 (A kinase anchor protein 10): (TS23, RNA in situ) PMID:16602821; (TS28, RNA in situ) PMID:16602821
- Mcm3: (TS28, RT-PCR) PMID:23341629
- Mef2c: (TS28, RT-PCR) PMID:23341629; (TS28, RT-PCR) PMID:15163632; 1 more
- Fmod: (TS28, RNA in situ) PMID:16602821
- Ptprz1: (TS26, RNA in situ) PMID:17722031; (TS21, immunohistochemistry) PMID:17722031; 16 more
